GO term: purine nucleoside triphosphate catabolic process
Species: Aspergillus nidulans FGSC A4
Database: Gene Ontology annotations
Description: The chemical reactions and pathways resulting in the breakdown of purine nucleoside triphosphate, a compound consisting of a purine base linked to a ribose or deoxyribose sugar esterified with triphosphate on the sugar.
Identifier: GO:0009146
Synonyms: purine nucleoside triphosphate breakdown; purine nucleoside triphosphate catabolism; purine nucleoside triphosphate degradation
Parent terms: is a purine nucleoside triphosphate metabolic process; is a nucleoside phosphate catabolic process
Child terms with annotated genes: purine deoxyribonucleoside triphosphate catabolic process (2)
Aspect: biological process
Evidence codes: IBA biological aspect of ancestor

Genes annotated directly (2):
- AN8861: involved in, IBA
- ANIA_03964 (non-canonical purine NTP pyrophosphatase): involved in, IBA

Further genes annotated to more specific terms (2):
- ANIA_03331 (uncharacterized protein)
- ANIA_01202 (protein ndxA)
